Respiratory system_CT1_respiratory suprabasal cell
Homo sapiens, Harmonizome dataset HuBMAP ASCT+B Annotations

Link: http://purl.obolibrary.org/obo/CL_4033048
Set type: cell type
Association: gene-cell type associations from curated genetic association studies
Measurement: association by various assays and literature curation

Genes (11):
- FXYD3 (FXYD domain containing ion transport regulator 3)
- EPCAM (epithelial cell adhesion molecule)
- KRT19 (keratin 19)
- ELF3 (E74 like ETS transcription factor 3)
- CDH1 (cadherin 1)
- NGFR (nerve growth factor receptor)
- KRT5 (keratin 5)
- KRT4 (keratin 4)
- TSPAN1 (tetraspanin 1)
- NOTCH3 (notch receptor 3)
- TP63 (tumor protein p63)
